Organism: Gallus gallus
Source: miRDB v6.0
Method: targets predicted by MirTarget, scored from 50 to 100; a score above 80 is most likely real

Predicted targets, score 80 to 90 (41):
- RC3H2 (ring finger and CCCH-type domains 2)
- GLIS3 (GLIS family zinc finger 3)
- POLR3F (RNA polymerase III subunit F)
- SMYD3 (SET and MYND domain containing 3)
- CREG2 (cellular repressor of E1A stimulated genes 2)
- EDNRB2 (endothelin receptor B subtype 2)
- MYSM1 (Myb like, SWIRM and MPN domains 1)
- SYT14 (synaptotagmin 14)
- MAGI2 (membrane associated guanylate kinase, WW and PDZ domain containing 2)
- NUDT21 (nudix hydrolase 21)
- SUZ12 (SUZ12 polycomb repressive complex 2 subunit)
- PTPN21 (protein tyrosine phosphatase non-receptor type 21)
- HID1 (HID1 domain containing)
- TMEM70 (transmembrane protein 70)
- DGKD (diacylglycerol kinase delta)
- RPTOR (regulatory associated protein of MTOR complex 1)
- ZER1 (zyg-11 related cell cycle regulator)
- SH3PXD2A (SH3 and PX domains 2A)
- ARHGEF9 (Cdc42 guanine nucleotide exchange factor 9)
- WASL (Wiskott-Aldrich syndrome like)
- TBL1XR1 (transducin beta like 1X receptor 1)
- NIT2 (nitrilase family member 2)
- FARP2 (FERM, ARH/RhoGEF and pleckstrin domain protein 2)
- KIF3B (kinesin family member 3B)
- SSBP2 (single stranded DNA binding protein 2)
- GART (phosphoribosylglycinamide formyltransferase, phosphoribosylglycinamide synthetase, phosphoribosylaminoimidazole synthetase)
- PNPLA4 (patatin like phospholipase domain containing 4)
- NNT (nicotinamide nucleotide transhydrogenase)
- ARL14EP (ADP ribosylation factor like GTPase 14 effector protein)
- NHS (NHS actin remodeling regulator)
- LHPP (phospholysine phosphohistidine inorganic pyrophosphate phosphatase)
- COL8A1 (collagen type VIII alpha 1 chain)
- TRAPPC9 (trafficking protein particle complex 9)
- LOC423499 (cell division cycle associated 4-like)
- CLEC16A (C-type lectin domain family 16 member A)
- TLN2 (talin 2)
- TMPO (thymopoietin)
- NFATC2 (nuclear factor of activated T-cells 2)
- COG1 (component of oligomeric golgi complex 1)
- TWF1 (twinfilin actin binding protein 1)
- GLCCI1 (glucocorticoid induced 1)

Predicted targets, score 90 to 100 (16):
ARSJ, CALD1, CNTN1, DR1, FILIP1L, GAB2, GID4, GRIA2, KLHL21, NF1, PDK1, RECK, STX16, SYNJ2BP, TST, VPS54

Transcript models since retired from RefSeq, score 80 or more (43):
XM_004935338, XM_004935339, XM_004938244, XM_004938249, XM_004940785, XM_004949695, XM_015273987, XM_015273997, XM_015275740, XM_015275741, XM_015275742, XM_015275744, XM_015275746, XM_015275747, XM_015275926, XM_015276404, XM_015277554, XM_015277555, XM_015278144, XM_015278148, XM_015278149, XM_015283854, XM_015283855, XM_015283857, XM_015283859,
XM_015283860, XM_015286311, XM_015286315, XM_015286320, XM_015286329, XM_015286332, XM_015286338, XM_015286341, XM_015290033, XM_015294245, XM_015294246, XM_015294823, XM_015296824, XM_015299217, XM_015299230, XM_015299235, XM_423809, XM_429188

microRNA: gga-miR-6578-5p
